Organism: Drosophila melanogaster
Source: Gene Ontology annotations
Aspect: biological process
Evidence codes: IMP mutant phenotype

Genes annotated directly (4):
- Lamp1 (Lamp1): involved in, IMP PMID:34469730
- Rab40 (Rab40): acts upstream of positive effect, IMP PMID:34469730
- Atg1 (Autophagy-related 1): involved in, IMP PMID:29503179
- bmm (brummer): involved in, IMP PMID:34469730

GO term: lipophagy
The selective degradation of lipid droplets by macroautophagy.
Identifier: GO:0061724
Parent terms: is a macroautophagy
